# autosomal recessive limb-girdle muscular dystrophy type 2I

Organism: Danio rerio
Source: Alliance of Genome Resources disease annotations
Evidence codes: IEA electronic annotation

An autosomal recessive limb-girdle muscular dystrophy that has material basis in homozygous or compound heterozygous mutation in the gene encoding fukutin-related protein (FKRP) on chromosome 19q13.3.

Associated genes (1):
- fkrp (fukutin related protein): implicated via orthology, IEA based on FKRP (Hsa), Fkrp (Mmu)

Identifier: DOID:0110299
Synonyms: autosomal recessive limb-girdle muscular dystrophy 9; LGMD2I; LGMDR9; limb-girdle muscular dystrophy due to FKRP deficiency; limb-girdle muscular dystrophy-dystroglycanopathy, FRKP-related; limb-girdle muscular dystrophy-dystroglycanopathy, type C5
Parent terms: is a autosomal recessive limb-girdle muscular dystrophy
